Organism: Homo sapiens
Source: miEAA, miRTarBase mature

microRNAs (10):
- hsa-miR-125a-5p
- hsa-miR-125b-5p
- hsa-miR-3667-3p
- hsa-miR-382-3p
- hsa-miR-4319
- hsa-miR-5702
- hsa-miR-6512-5p
- hsa-miR-6734-3p
- hsa-miR-6868-3p
- hsa-miR-937-5p

microRNA set: CD244
